Brugada Syndrome 1
Homo sapiens, DisGeNET, all sources

UMLS: C4551804
Class: Disease or Syndrome

Score 0.3 or more (13):
SCN5A, SCN1B, SCN10A, CACNA2D1, CACNB2, KCND3, KCNJ8, PKP2, SCN2B, HCN4, GPD1L, HEY2, SCN3B
